Organism: Homo sapiens
Source: ChEA3 tissue library, breast
Content: genes co-expressed with the factor in samples of this tissue

Co-expressed genes (300):
MTCO1P55, CFAP276, RP11-751K21.1, DRC9, ZNF79, ITGB1BP2, GPR151, RP5-1065J22.4, RP11-480G7.2, RP11-434D2.9, OR4A14P, LNP1, LENEP, RP11-777B9.1, FAM217A, BRAT1, EIF5P2, RP1-313L4.4, NDUFS7, C6orf52, CICP16, MPI, RPL15P4, SLFNL1, RP5-1099C19.2,
RP11-203L2.3, ZIC5, WDR38, PHKA1P1, MAP3K12, TMOD4, KLB, CTB-180A7.8, AC006014.8, NDUFB9P1, IL40, LEAP2, RNF32, RP11-1079K10.1, POLG2, KRABD2, TRIM41, MTATP6P15, RPEP3, AC012314.19, SNX32, MSH4, SLC10A5, KRT8P29, GGCX,
TAS2R3, BTBD18, CIBAR1P1, SAXO1, DYNLT2, CRYBA1, PFN1P8, AL365181.1, OGFOD1P1, RP11-287D1.3, SFXN2, RP11-345F18.1, TRIM52, WFIKKN1, CFAP141, RP11-727F15.14, FOXG1, TLE4, TRNAU1AP, ZC3H10, MEGF11, HNRNPH1P1, OR6L2P, ZCCHC18, ACP4,
METTL21C, PAPOLB, PTBP2, SCAND2P, SPSB2, HOXD11, IL5, SMLR1, TMED6, AC004980.7, KDELR3, CPSF4L, RPS6KL1, UBL5P4, CCDC138, PRSS12, DIPK1A, DGCR8, CAND2, LBHD1, METTL23, GPS2, RP11-681L4.2, EN2, SPRYD4,
TM2D3, XX-FW81066F1.2, HOXB5, C22orf15, CHRNB2, ZNF814, ZNF594, RP5-862P8.3, ZNF326, RP11-15P13.1, TMCO6, RUFY2, CLN5, C1GALT1P1, MCMDC2, AGGF1P2, MTND4P15, RPP14, ST3GAL2, CABLES2, FBXO22, RP11-57K17.1, KRT18P37, CSPG4P12, B3GNT4,
CTC-281F24.5, AC011043.2, AC011841.1, AL358852.1, MRPS33, CTB-60B18.10, IPO9, BTBD10P2, CACNG8, CENATAC, FAM86KP, AC006077.4, RP11-567O18.1, KCNJ14, UQCC6, ARL17A, RP11-797H7.1, HOXC4, RP11-763B22.3, PHYKPL, HINFP, LRRC7, RTL10, IHO1, FBXL2,
RP11-59H1.1, PEX39, GLT8D1, ACRV1, GPR179, CTD-2124B8.2, PHKG2, DFFB, NRDE2, FRMD7, RSRP1, CSPG5, AC093166.4, CYSLTR1, RP11-410L14.1, ZNF446, DNTTIP2, AC016142.1, AC104981.1, AL133335.1, RP11-551L14.7, WBP1LP4, RPL31P40, NME9, SEPTIN14P12,
RP4-800G7.3, LINC02693, COQ10A, DBIL5P, RP11-111F5.5, ARL10, CFAP210, TMEM116, MEIOC, H2BC26, HEMK1, RP11-506H20.2, TSLIG1, ABHD1, NFE2L3, ABCA11P, AC109344.1, OAZ3, CENPL, DUXAP9, STAG3L2, FSD2, FOXD4L1, HOXB8, CCDC66,
ZNF385C, TMEM255A, HSPA8P3, LRRC46, MMS22L, PTRH2, RAB26, FOXJ1, PRSS53, SERINC4, CTD-3105H18.16, EP400P1, PROCA1, HELQ, ZSCAN12, RP11-259G18.1, METTL2B, EEF1A1P39, LINC02210, NRBF2P5, ARMCX5, DRC3, RP11-697E2.6, NXF1, INTS6,
TRIM11, GTPBP8, PPM1M, ZC3H12B, ANKLE2, RABGGTB, HNRNPA1P16, COX6CP18, SCAND3, EXOG, CCDC181, GDF11, MTND5P28, ZNG1A, EXOSC6, MAPKAPK5, ZNF445, STXBP5L, SP9, RP4-800G7.2, VPS53, PRORSD1P, LRIG2, PTCD3, CLK3,
CICP3, CFAP54, DIS3, ZNF37BP, FAM219B, DDX50P1, HAUS3, HDAC1P2, OR9H1, COA7, SLC12A6, AC109829.2, SLC10A1, AOAH, SRSF3, ZMYND10, ORC6, AL136097.1, NIM1K, RRN3P1, RP11-290L1.4, RP1-228P16.1, ZNF546, TRIM59, RP11-802O23.4,
FBXO42, DNASE1L2, RSRC2, CFAP119, RNF151, MTO1, GPR119, ARL17B, AC011742.3, JAML, AFG3L1P, RP11-950K24.2, DEF8, UBAP1L, PLCXD2, MTND5P11, TRIM67, SERBP1P5, AC011999.1, AC067940.1, C2CD3, RBPMS2P1, RP3-426I6.2, RP11-812I20.2, ZNF276

Transcription factor: CCDC17 (coiled-coil domain containing 17)
